GO term: ASAP complex
Species: Gallus gallus
Database: Gene Ontology annotations
Description: A protein complex involved in regulation of mRNA processing and apoptosis. It binds to RNA in a sequence-independent manner and is recruited to the EJC prior to or during the splicing process. In humans the core proteins are RNPS1, SAP18 and ACIN1.
Identifier: GO:0061574
Parent terms: is a protein-containing complex
Aspect: cellular component
Evidence codes: IBA biological aspect of ancestor; IEA electronic annotation

Genes annotated directly (3):
- ACIN1 (apoptotic chromatin condensation inducer 1): part of, IBA
- RNPS1 (RNA binding protein with serine rich domain 1): part of, IBA; IEA
- SART3 (squamous cell carcinoma antigen recognized by T-cells 3): part of, IBA
